Organism: Mus musculus
Source: miEAA, GO Annotations indirect mature

microRNAs (41):
mmu-miR-10a-5p, mmu-miR-10b-5p, mmu-miR-1187, mmu-miR-122-5p, mmu-miR-15a-5p, mmu-miR-16-5p, mmu-miR-181a-5p, mmu-miR-1896, mmu-miR-1904, mmu-miR-1946a, mmu-miR-195a-5p, mmu-miR-204-5p, mmu-miR-210-3p, mmu-miR-290a-5p, mmu-miR-292a-5p, mmu-miR-3064-5p, mmu-miR-3082-5p, mmu-miR-3085-3p, mmu-miR-3087-3p, mmu-miR-3098-3p, mmu-miR-30e-5p, mmu-miR-3102-5p, mmu-miR-3105-3p, mmu-miR-3113-5p, mmu-miR-323-5p,
mmu-miR-339-5p, mmu-miR-340-5p, mmu-miR-3470b, mmu-miR-34a-5p, mmu-miR-429-3p, mmu-miR-449a-5p, mmu-miR-466a-5p, mmu-miR-466d-5p, mmu-miR-466e-5p, mmu-miR-466i-5p, mmu-miR-466k, mmu-miR-466l-5p, mmu-miR-466p-5p, mmu-miR-497a-5p, mmu-miR-503-5p, mmu-miR-706

microRNA set: response to iron ion (GO:0010039)
